Organism: Gallus gallus
Source: Gene Ontology annotations
Aspect: molecular function
Evidence codes: IBA biological aspect of ancestor; IEA electronic annotation

Genes annotated directly (2):
- HAO1: enables, IEA
- HAO2: enables, IEA; IBA

GO term: (S)-2-hydroxy-acid oxidase activity
Catalysis of the reaction: (S)-2-hydroxy-acid + O2 = 2-oxo acid + H2O2.
Identifier: GO:0003973
Parent terms: is a oxidoreductase activity, acting on the CH-OH group of donors, oxygen as acceptor
